Organism: Homo sapiens
Source: Harmonizome dataset GO Biological Process Annotations 2015
Set type: biological process

Genes (4):
CAV1, NR1H2, NR1H3, PROM2

Gene set: negative regulation of pinocytosis
Any process that stops, prevents, or reduces the frequency, rate or extent of pinocytosis. Pinocytosis is the process in which cells take in liquid material from their external environment; literally 'cell drinking'. Liquid is enclosed in vesicles, formed by invagination of the plasma membrane. These vesicles then move into the cell and pass their contents to endosomes. (Gene Ontology, GO_0048550)
Link: http://amigo.geneontology.org/amigo/term/GO:0048550
